GO term: epithelial to mesenchymal transition
Species: Bos taurus
Database: Gene Ontology annotations
Description: A transition where an epithelial cell loses apical/basolateral polarity, severs intercellular adhesive junctions, degrades basement membrane components and becomes a migratory mesenchymal cell.
Identifier: GO:0001837
Synonyms: EMT; epithelial-mesenchymal transition; mesenchymal cell differentiation from epithelial cell
Parent terms: is a mesenchymal cell differentiation
Child terms with annotated genes: neural crest formation (9); cardiac epithelial to mesenchymal transition (9); mesodermal to mesenchymal transition involved in gastrulation (1)
Aspect: biological process
Evidence codes: IBA biological aspect of ancestor; IDA direct assay; IEA electronic annotation; ISS sequence or structural similarity

Genes annotated directly (9):
- NCAM1 (neural cell adhesion molecule 1): involved in, ISS
- TGFB1 (transforming growth factor beta 1): involved in, IEA; ISS
- TGFB2 (transforming growth factor beta 2): involved in, ISS
- WNT5A (Wnt family member 5A): involved in, ISS; IEA
- SACK1D (scaffolding CK1 anchoring protein D): involved in, ISS; IEA
- HMGA2 (high mobility group AT-hook 2): involved in, ISS
- LOXL2 (lysyl oxidase like 2): involved in, IEA; ISS
- AMELX (amelogenin, X-linked): involved in, IDA PMID:10512382
- AKNA (AT-hook transcription factor): involved in, IBA; IEA

Genes annotated directly: involved in, IEA (17):
- NOG (noggin)
- DDX17 (DEAD-box helicase 17)
- WNT4 (Wnt family member 4)
- SP6 (Sp6 transcription factor)
- LOXL3 (lysyl oxidase like 3)
- TRIM28 (tripartite motif containing 28)
- DLG5 (discs large MAGUK scaffold protein 5)
- HIF1A (hypoxia inducible factor 1 subunit alpha)
- ROCK1 (Rho associated coiled-coil containing protein kinase 1)
- TGFBR3 (transforming growth factor beta receptor 3)
- SNAI1 (snail family transcriptional repressor 1)
- DDX5 (DEAD-box helicase 5)
- NOTCH4 (notch receptor 4)
- NOTCH1 (notch receptor 1)
- SNAI2 (snail family transcriptional repressor 2)
- CUL7 (cullin 7)
- GSK3B (glycogen synthase kinase 3 beta)

Further genes annotated to more specific terms (15):
CHRD, EDN1, EDNRA, EFNA1, ENG, HAS2, HEYL, KBTBD8, KLHL12, LRP6, NOLC1, PEF1, TASOR, TCOF1, TGFBR1
